# L-aspartate:2-oxoglutarate transaminase activity

Organism: Saccharomyces cerevisiae S288C
Source: Gene Ontology annotations
Aspect: molecular function
Evidence codes: IBA biological aspect of ancestor; IDA direct assay; IEA electronic annotation; IMP mutant phenotype; ISA sequence alignment; ISS sequence or structural similarity; RCA reviewed computational analysis

Catalysis of the reaction: L-aspartate + 2-oxoglutarate = oxaloacetate + L-glutamate.

Genes annotated directly (2):
- AAT2 (aspartate transaminase AAT2): enables, IDA PMID:1859361; IMP PMID:9288922; IEA; ISS; 7 more
- AAT1 (aspartate transaminase AAT1): enables, IEA; ISS; IBA; RCA (part of L-asparagine biosynthetic process; occurs in cytosol; has input oxaloacetate(2-); has input L-glutamate(1-); has output 2-oxoglutarate(2-)); 6 more

Identifier: GO:0004069
Synonyms: L-aspartate:2-oxoglutarate aminotransferase activity
Parent terms: is a amino acid transaminase activity
